Willardiine
Homo sapiens, DSigDB

Evidence: PubChem bioassay activity

Targets (1):
- EHMT2 (euchromatic histone lysine methyltransferase 2): Potency 1.5003 uM
